Organism: Homo sapiens
Source: miEAA, GO Annotations indirect mature

microRNAs (64):
hsa-miR-6875-5p, hsa-miR-335-5p, hsa-miR-6501-5p, hsa-miR-3612, hsa-miR-4695-5p, hsa-miR-3150a-3p, hsa-miR-3126-5p, hsa-miR-6758-5p, hsa-miR-3175, hsa-miR-483-5p, hsa-miR-1249-5p, hsa-miR-759, hsa-miR-1303, hsa-miR-4423-5p, hsa-miR-6825-5p, hsa-miR-133a-3p, hsa-miR-1-3p, hsa-miR-6856-5p, hsa-miR-7106-5p, hsa-miR-765, hsa-miR-500b-3p, hsa-miR-4721, hsa-miR-1912-3p, hsa-miR-193a-5p, hsa-miR-4700-5p,
hsa-miR-6882-5p, hsa-miR-6873-5p, hsa-miR-7107-5p, hsa-miR-3976, hsa-miR-939-5p, hsa-miR-8089, hsa-miR-4667-5p, hsa-miR-6764-5p, hsa-miR-206, hsa-miR-132-3p, hsa-miR-218-5p, hsa-miR-6864-5p, hsa-miR-6515-5p, hsa-miR-6761-5p, hsa-miR-192-5p, hsa-miR-4446-3p, hsa-miR-7851-3p, hsa-miR-1208, hsa-miR-6763-5p, hsa-miR-744-3p, hsa-miR-1343-5p, hsa-miR-769-3p, hsa-miR-6797-5p, hsa-miR-6852-5p, hsa-miR-4802-5p,
hsa-miR-1304-3p, hsa-miR-367-5p, hsa-miR-1295b-5p, hsa-miR-124-3p, hsa-miR-215-5p, hsa-miR-3174, hsa-miR-5586-3p, hsa-miR-1915-3p, hsa-miR-6760-3p, hsa-miR-155-5p, hsa-miR-650, hsa-miR-7845-5p, hsa-miR-1182, hsa-miR-4656

microRNA set: PCSK9-AnxA2 complex (GO:1990667)
